Relations of Homo sapiens CDC25C in curated interaction databases, through Pathway Commons

CDC25C interacts with AHCYL1 (BioGRID) [PMID 28675297]; ANKRD39 (BioGRID) [PMID 35271311]; APOLD1 (BioGRID) [PMID 27432908]; BRCA1 (BioGRID) [PMID 23246971]; BRSK1 (HPRD) [PMID 15150265]; BRSK2 (BioGRID/HPRD) [PMID 15150265]; CAMSAP2 (IntAct/BioGRID) [PMID 27173435]; CBY1 (IntAct/BioGRID) [PMID 27173435]; CCNB1 (BioGRID/HPRD) [PMID 8402895, 10864927]; CCNB2 (IntAct/BioGRID) [PMID 27880917]; CCNE1 (BioGRID) [PMID 20530684]; CCNF (BioGRID) [PMID 36114006]; CCT8L1P (BioGRID) [PMID 27432908]; CDC37 (IntAct/BioGRID) [PMID 17525741, 27432908, 28330616]; CDK1 (IntAct/BioGRID/HPRD) [PMID 10864927, 11836499, 17349584, 18272572, 23567337, 27880917]; CDK2 (BioGRID) [PMID 8475101, 16191191, 23567337]; CDK5 (BioGRID) [PMID 22899714]; CDS1 (BioGRID) [PMID 10681541]; CGN (IntAct/BioGRID) [PMID 27173435]; CHEK1 (BIND/IntAct/DIP/BioGRID/HPRD) [PMID 9278511, 10681541, 11016625, 11390642, 11836499, 12660173 and 11 more]; CHEK2 (BioGRID/HPRD) [PMID 10557092, 10744722, 11053450, 11438675, 12024051, 12402044 and 8 more]; CSNK2A1 (BioGRID) [PMID 15064744]; CSNK2A2 (BioGRID) [PMID 27432908]; CTBP2 (BioGRID) [PMID 27432908]; DCLK1 (IntAct/BioGRID) [PMID 27173435].
CDC25C interacts with DENND1A (IntAct/BioGRID) [PMID 27173435]; DENND4C (IntAct/BioGRID) [PMID 27173435]; DYNLT1 (BioGRID) [PMID 26638075]; E2F4 (BIND) [PMID 11799066]; EGFR (IntAct/BioGRID) [PMID 24658140, 25402006, 31980649]; EIF4E2 (IntAct/BioGRID) [PMID 27173435]; EP300 (BioGRID) [PMID 21930790]; ERBB3 (IntAct/BioGRID) [PMID 28065597]; ERBB4 (IntAct/BioGRID) [PMID 28065597]; FAM20C (IntAct) [PMID 22582013]; FAM27E3 (IntAct/BioGRID) [PMID 27880917]; FHL1 (BioGRID) [PMID 28094252]; FHL2 (BioGRID) [PMID 28094252]; FHL3 (BioGRID) [PMID 28094252]; FLAD1 (BioGRID) [PMID 28675297]; FLNA (BioGRID) [PMID 21325883]; GIGYF1 (IntAct/BioGRID) [PMID 27173435]; GIGYF2 (IntAct/BioGRID) [PMID 27173435]; GLO1 (BioGRID) [PMID 27432908]; GRPEL1 (BioGRID) [PMID 27432908]; HDAC4 (IntAct/BioGRID) [PMID 27173435]; HECTD1 (BioGRID) [PMID 33961781]; HERC2 (BioGRID) [PMID 25476789]; HRAS (HPRD) [PMID 9154803]; HSP90AA1 (BioGRID) [PMID 17525741].
CDC25C interacts with HSPA4 (BioGRID) [PMID 17525741]; HSPA4L (BioGRID) [PMID 28675297]; HSPBP1 (BioGRID) [PMID 27432908]; HSPD1 (BioGRID) [PMID 28675297]; ILK (BioGRID) [PMID 27432908]; INPP5E (IntAct/BioGRID) [PMID 27173435]; KCTD3 (IntAct/BioGRID) [PMID 27173435]; KIF13B (IntAct/BioGRID) [PMID 27173435]; KIF1C (IntAct/BioGRID) [PMID 27173435]; KPNB1 (BioGRID) [PMID 15064744]; KSR1 (IntAct/BioGRID) [PMID 27173435]; LCK (HPRD) [PMID 11389730]; LIMA1 (IntAct/BioGRID) [PMID 27173435]; LMO1 (BioGRID) [PMID 28094252]; LMO2 (BioGRID) [PMID 28094252]; LMO3 (BioGRID) [PMID 28094252]; LMTK2 (IntAct/BioGRID) [PMID 28065597]; LPIN3 (IntAct/BioGRID) [PMID 27173435]; LRFN1 (IntAct/BioGRID) [PMID 27173435]; LRPPRC (BioGRID) [PMID 28675297]; LZTS1 (IntAct/HPRD) [PMID 17349584]; MAGI1 (IntAct/BioGRID) [PMID 27173435]; MAP3K21 (IntAct/BioGRID) [PMID 27173435]; MAP3K5 (BioGRID) [PMID 25633196]; MAPK1 (BioGRID) [PMID 16582626, 28675297].
CDC25C interacts with MAPK14 (BioGRID/HPRD) [PMID 11333986, 28675297]; MAPK3 (BioGRID) [PMID 16582626]; MAPK9 (BioGRID) [PMID 15629715, 28675297]; MAPKAP1 (IntAct/BioGRID) [PMID 27173435]; MARK3 (BioGRID/HPRD) [PMID 9543386, 10557092, 12941695, 15319445, 16968750]; MAST3 (IntAct/BioGRID) [PMID 27173435]; MDM2 (BioGRID) [PMID 28806397]; MIF (BioGRID) [PMID 35271311]; MYO1B (IntAct/BioGRID) [PMID 28330616]; MYO1C (IntAct/BioGRID) [PMID 28330616]; NADK (IntAct/BioGRID) [PMID 27173435]; NAV1 (IntAct/BioGRID) [PMID 27173435]; NEDD4 (BioGRID/HPRD) [PMID 10037602]; NF1 (IntAct/BioGRID) [PMID 27173435]; NFYA (BioGRID) [PMID 21930790]; NFYB (BioGRID) [PMID 21930790]; NUP188 (BioGRID) [PMID 28675297]; NUP93 (BioGRID) [PMID 28675297]; OSBPL6 (IntAct/BioGRID) [PMID 27173435]; PCNA (BioGRID) [PMID 11559705, 11896603]; PHLDB2 (IntAct/BioGRID) [PMID 27173435]; PHLDB3 (BioGRID) [PMID 27432908]; PIN1 (BioGRID/HPRD) [PMID 9499405, 10037602, 11604498]; PKN1 (BioGRID/HPRD) [PMID 15791647]; PLEKHA4 (BioGRID) [PMID 31091453].
CDC25C interacts with PLEKHA7 (IntAct/BioGRID) [PMID 27173435]; PLK1 (BIND/IntAct/DIP/BioGRID/HPRD) [PMID 11202906, 12595692, 14532005, 15766665, 17307877, 19503101 and 2 more]; PLK3 (BioGRID/HPRD) [PMID 10557092, 11551930, 14968113]; PNMA2 (BioGRID) [PMID 28675297]; PPM1H (IntAct/BioGRID) [PMID 27173435]; PPP2R1A (BioGRID) [PMID 28675297]; PPP2R2A (BioGRID) [PMID 28675297]; PPP2R2D (BioGRID) [PMID 28675297]; PPP2R3B (BioGRID) [PMID 28675297]; PPP2R5D (IntAct/DIP) [PMID 17110335, 18056802]; PTPN13 (IntAct/BioGRID) [PMID 27173435]; RALGPS2 (IntAct/BioGRID) [PMID 27173435]; RASAL2 (IntAct/BioGRID) [PMID 27173435]; RER1 (BioGRID) [PMID 35271311]; ROR2 (IntAct/BioGRID) [PMID 28065597]; RPGR (BioGRID) [PMID 33961781]; RPS27A (BioGRID) [PMID 27432908]; RTKN (IntAct/BioGRID) [PMID 27173435]; S100A10 (BioGRID) [PMID 28675297]; SCO2 (BioGRID) [PMID 27432908]; SFN (IntAct/BioGRID) [PMID 15791647, 36931259]; SH3PXD2A (IntAct/BioGRID) [PMID 27173435]; SH3RF3 (IntAct/BioGRID) [PMID 27173435]; SHC1 (IntAct/BioGRID) [PMID 28514442, 33961781]; SIPA1L1 (IntAct/BioGRID) [PMID 27173435].
CDC25C interacts with SIRT1 (BioGRID) [PMID 28675297]; SLC12A2 (BioGRID) [PMID 35271311]; SLC50A1 (BioGRID) [PMID 35271311]; SLIRP (BioGRID) [PMID 27432908]; SNX27 (IntAct) [PMID 37219487]; SP1 (BIND) [PMID 15574328]; SRGAP2 (IntAct/BioGRID) [PMID 27173435]; SRSF12 (IntAct/BioGRID) [PMID 27173435]; STARD13 (IntAct/BioGRID) [PMID 27173435]; STIP1 (BioGRID) [PMID 27432908]; SUFU (IntAct/BioGRID) [PMID 27432908, 27880917, 28514442, 28675297, 33961781]; SYDE1 (IntAct/BioGRID) [PMID 27173435]; SYT16 (IntAct) [PMID 37219487]; TANC2 (IntAct/BioGRID) [PMID 27173435]; TBCCD1 (BioGRID) [PMID 28675297]; TCTE1 (IntAct) [PMID 26638075]; TESK2 (IntAct/BioGRID) [PMID 27173435]; TIAM1 (IntAct/BioGRID) [PMID 27173435]; TP53 (BIND/BioGRID/HPRD) [PMID 10853038, 15574328, 21930790]; TPM4 (IntAct/BioGRID) [PMID 28330616]; TPP1 (BioGRID) [PMID 27432908]; USP17L2 (BioGRID) [PMID 20228808]; VARS1 (BioGRID) [PMID 28675297]; VPS26A (BioGRID) [PMID 28675297]; YWHAB (IntAct/DIP/BioGRID/HPRD) [PMID 10681541, 11313932, 12937170, 15284440, 15791647, 16205633 and 9 more].
CDC25C interacts with YWHAE (IntAct/BioGRID) [PMID 10330186, 10681541, 15791647, 19331823, 27880917, 28094252 and 3 more]; YWHAG (IntAct/BioGRID) [PMID 15791647, 27432908, 27880917, 28330616, 28514442, 28675297 and 3 more]; YWHAH (IntAct/BioGRID/HPRD) [PMID 9278512, 11969417, 15791647, 27432908, 27880917, 28330616 and 5 more]; YWHAQ (IntAct/BioGRID/HPRD) [PMID 9543386, 15629715, 15791647, 27880917, 28675297, 35271311 and 1 more]; YWHAZ (IntAct/BioGRID/HPRD) [PMID 10681541, 10864927, 15161933, 15791647, 27880917, 35271311]; ZBTB21 (IntAct/BioGRID) [PMID 27173435]; ZNF638 (IntAct/BioGRID) [PMID 27173435].